Organism: Homo sapiens
Source: Enrichr library Rare Diseases AutoRIF ARCHS4 Predictions
Set type: genes associated with a disease
Resource: https://amp.pharm.mssm.edu/geneshot/

Genes (200):
TRIM71, COL5A2, COL5A1, FHOD3, OBSL1, FLNA, RCC2, INTS1, KIRREL1, HCFC1, PODXL, SMO, GTF3C1, CLIC4, NOTCH3, ARHGAP35, SERPINH1, CNOT12, SRF, PTPRS, MYL9, GAS1, ATN1, EIF4G1, NCKAP1,
ZBTB12, COL18A1, ITGB5, UBR4, RHBDF1, FGFR1, SRCAP, TENT5B, PTPRK, FERMT2, MFN2, MAP4, HNRNPUL1, VASN, KIF1C, WWC2, RAD23B, NOP9, CTNND1, SUPT6H, BCAR1, MFGE8, NOTCH2, SASH1, COL16A1,
ADGRA2, FRAS1, SKI, PRRC2A, COL4A5, TMTC1, FUBP3, DLST, LRP1, SH3PXD2A, SELENON, NT5DC2, RARG, RBPMS, POLR2A, FSTL1, CARM1, PIP5K1A, SLC38A2, IPO7, SPTBN1, DVL3, NEO1, ATP2A2, GPC4,
CHPF, SCAF1, PRRC2B, AMOTL1, AFF4, SCARF2, ILF3, ABL1, INPPL1, NID1, MPRIP, STRN, LLGL1, FBXL19, LAMB2, PTK7, NFATC4, RP11-958N24.1, FZD7, IRS1, KIF13A, CKAP4, EVC, TRRAP, GATAD2A,
LAMC1, FKBP10, MRC2, NAV2, MYO1C, KHSRP, NOMO1, NCOR2, ARHGEF17, BCL9L, ANKRD52, LATS2, VCL, PTPRM, ALPK2, ACIN1, PTPN14, NSD1, PKDCC, DDR2, UBFD1, NDST1, GPR107, ADAMTS7, SLC39A14,
PALM2AKAP2, DAG1, TAOK2, TEAD4, PLCG1, SEPTIN10, ICMT, TSPAN9, TANC1, NFE2L1, TRIO, CDC42BPB, ZCCHC14, HEG1, KANK2, HUWE1, AP3D1, NACC1, ZC3H7B, PLXNA1, CALD1, JCAD, DAB2IP, LAMB1, TJP1,
LMNB2, TRIM28, LZTS2, GANAB, SLC12A4, CHD4, SH3BP4, TEAD3, GPC1, CGNL1, TEAD1, EPHB4, GCN1, PXDN, YAP1, SIN3B, MEGF8, RRBP1, LARP1, TEAD2, PALLD, ADCY6, PDGFRB, SH3PXD2B, CSNK1E,
SPINDOC, EFEMP2, LAMA2, NXN, SRRM2, KDM3B, POFUT2, SNX33, AMOTL2, ERF, KDM5C, WNK1, SLC41A1, HDLBP, EPB41L2, ADGRL2, PRRX1, UPF1, EP400, HNRNPL, CTNNA1, PBX2, STRN4, DOCK1, PRR12

Gene list: Syndactyly type 9
